GO term: male gonad development
Species: Xenopus tropicalis
Database: Gene Ontology annotations
Description: The process whose specific outcome is the progression of the male gonad over time, from its formation to the mature structure.
Identifier: GO:0008584
Synonyms: testicular development; testis development
Parent terms: is a gonad development; part of development of primary male sexual characteristics
Child terms with annotated genes: Sertoli cell differentiation (1)
Aspect: biological process
Evidence codes: IBA biological aspect of ancestor

Genes annotated directly: involved in, IBA (6):
fshr, srd5a1, ar, lhcgr, srd5a2, nr0b1

Further genes annotated to more specific terms (1):
tcf21
